Organism: Homo sapiens
Source: Probes & Drugs

Targets (5):
- DRD1 (dopamine receptor D1): antagonist; biochemical pActivity 6.91; cellular pActivity 6.64
- DRD2 (dopamine receptor D2): antagonist; biochemical pActivity 6.41; cellular pActivity 6.15
- DRD3 (dopamine receptor D3): biochemical pActivity 5.85; cellular pActivity 5.86
- DRD5 (dopamine receptor D5): cellular pActivity 6.52
- F3 (coagulation factor III, tissue factor): cellular pActivity 7.64

Compound: TETRAHYDROPALMATINE
